Organism: Mus musculus
Source: Mouse Genome Informatics, Mammalian Phenotype annotations of single-gene genotypes

Genes whose perturbation gives this phenotype (58):
- Gja1 (gap junction protein, alpha 1): Gja1<tm4Kwi>/Gja1<tm4Kwi> PMID:15282340; Gja1<tm7(Gja2)Kwi>/Gja1<tm7(Gja2)Kwi> PMID:17408477
- Star (steroidogenic acute regulatory protein): Star<tm1Klp>/Star<tm1Klp> PMID:10976923
- Pgr (progesterone receptor): Pgr<tm1Bwo>/Pgr<tm1Bwo> PMID:7557380; Pgr<tm1Lyd>/Pgr<tm1Lyd> PMID:12403837
- Afp (alpha fetoprotein): Afp<tm2Ibmm>/Afp<tm2Ibmm> PMID:12297623; Afp<tm1Ibmm>/Afp<tm1Ibmm> PMID:12297623
- tb (tumbler): tb/tb
- Tac2 (tachykinin 2): Tac2<tm1Tigm>/Tac2<tm1Tigm> PMID:25574869
- Cebpb (CCAAT/enhancer binding protein beta): Cebpb<tm1Pfj>/Cebpb<tm1Pfj> PMID:9303532
- Fshb (follicle stimulating hormone beta): Fshb<tm1Zuk>/Fshb<tm1Zuk> PMID:9020850
- Prop1 (paired like homeodomain factor 1): Prop1<df>/Prop1<df> PMID:14173795
- Hsf2 (heat shock factor 2): Hsf2<tm1Mmr>/Hsf2<tm1Mmr> PMID:12032072
- Ewsr1 (Ewing sarcoma breakpoint region 1): Ewsr1<tm1Sblee>/Ewsr1<tm1Sblee> PMID:17415412
- Apc (APC, WNT signaling pathway regulator): Apc<Min>/Apc<+> PMID:11215675
- Lhcgr (luteinizing hormone/choriogonadotropin receptor): Lhcgr<tm1Hht>/Lhcgr<tm1Hht> PMID:11145748; Lhcgr<tm1Zmlei>/Lhcgr<tm1Zmlei> PMID:11145749
- Acvr2a (activin receptor IIA): Acvr2a<tm1Zuk>/Acvr2a<tm1Zuk> PMID:7885474
- Sgpl1 (sphingosine phosphate lyase 1): Sgpl1<Gt(ROSA)78Sor>/Sgpl1<Gt(ROSA)78Sor> PMID:19056881
- Ntmt1 (N-terminal Xaa-Pro-Lys N-methyltransferase 1): Ntmt1<tm1(NCOM)Mfgc>/Ntmt1<tm1(NCOM)Mfgc> PMID:25843235
- Npr2 (natriuretic peptide receptor 2): Npr2<tm1Gar>/Npr2<tm1Gar> PMID:15572448
- Prokr2 (prokineticin receptor 2): Prokr2<tm1Api>/Prokr2<tm1Api> PMID:16537498
- Slx4 (SLX4 structure-specific endonuclease subunit): Slx4<tm1a(EUCOMM)Wtsi>/Slx4<tm1a(EUCOMM)Wtsi> PMID:21240276
- Kiss1r (KISS1 receptor): Kiss1r<tm1Coll>/Kiss1r<tm1Coll> PMID:14573733; Kiss1r<tm1Rla>/Kiss1r<tm1Rla> PMID:17595229; Kiss1r<tm1.1Lex>/Kiss1r<tm1.1Lex> PMID:22067321
- Fzd4 (frizzled class receptor 4): Fzd4<tm1Nat>/Fzd4<tm1Nat> PMID:16093361
- Adrm1 (adhesion regulating molecule 1 26S proteasome ubiquitin receptor): Adrm1<Gt(OST128063)Lex>/Adrm1<Gt(OST128063)Lex> PMID:21048919
- Egr1 (early growth response 1): Egr1<tm1Jmi>/Egr1<tm1Jmi> PMID:8703054; Egr1<tm1Pch>/Egr1<tm1Pch> PMID:9440815
- Arid5b (AT-rich interaction domain 5B): Arid5b<tm1Pjh>/Arid5b<tm1Pjh> PMID:11483573
- Tmco1 (transmembrane and coiled-coil domains 1): Tmco1<tm1Tsta>/Tmco1<tm1Tsta> PMID:29467381
- Npc1 (NPC intracellular cholesterol transporter 1): Npc1<m1N>/Npc1<m1N> PMID:15105438
- Edn2 (endothelin 2): Edn2<tm1Ywa>/Edn2<tm1Ywa> PMID:24763822
- Gnrhr (gonadotropin releasing hormone receptor): Gnrhr<hh>/Gnrhr<hh> PMID:15625238; Gnrhr<Gt(181A6)Cmhd>/Gnrhr<Gt(181A6)Cmhd> PMID:20068010
- Cyp19a1 (cytochrome P450, family 19, subfamily a, polypeptide 1): Cyp19a1<tm1Esi>/Cyp19a1<tm1Esi> PMID:10875266; Cyp19a1<tm1Toda>/Cyp19a1<tm1Toda> PMID:11431142; Cyp19a1<tm1Sih>/Cyp19a1<tm1Sih> PMID:9826549; 1 more
- Sirt1 (sirtuin 1): Sirt1<tm1Mcby>/Sirt1<tm1Mcby> PMID:12482959
- Lats1 (large tumor suppressor): Lats1<tm1Tx>/Lats1<tm1Tx> PMID:9988269
- Cyp11b1 (cytochrome P450, family 11, subfamily b, polypeptide 1): Cyp11b1<tm1Chjk>/Cyp11b1<tm1Chjk> PMID:19029289
- Fshr (follicle stimulating hormone receptor): Fshr<tm1Mha>/Fshr<tm1Mha> PMID:10803590; Fshr<tm1Saco>/Fshr<tm1Saco> PMID:9811848; Fshr<tm1Saco>/Fshr<+> PMID:12135868; 2 more
- Wdr11 (WD repeat domain 11): Wdr11<Gt(Ayu21-KBW205)Imeg>/Wdr11<Gt(Ayu21-KBW205)Imeg> PMID:29263200
- Cdkn1b (cyclin dependent kinase inhibitor 1B): Cdkn1b<tm1Kin>/Cdkn1b<tm1Kin> PMID:8646779; Cdkn1b<tm1Mlf>/Cdkn1b<tm1Mlf> PMID:8646781
- Pcyt1b (phosphate cytidylyltransferase 1, choline, beta isoform): Pcyt1b<tm1Mkar>/Pcyt1b<tm1Mkar> PMID:15143167; Pcyt1b<tm1Mkar>/Pcyt1b<+> PMID:15143167
- Esr2 (estrogen receptor 2 (beta)): Esr2<tm1.1Gust>/Esr2<tm1.1Gust> PMID:25848008
- Fancc (Fanconi anemia, complementation group C): Fancc<tm1Mab>/Fancc<tm1Mab> PMID:8630504
- Rad51c (RAD51 paralog C): Rad51c<tm1Sks>/Rad51c<tm1.1Sks> PMID:17312021
- Lrrc8a (leucine rich repeat containing 8A VRAC subunit A): Lrrc8a<tm1.1Geha>/Lrrc8a<tm1.1Geha> PMID:24752297
- Kiss1 (KiSS-1 metastasis-suppressor): Kiss1<tm1Coll>/Kiss1<tm1Coll> PMID:17563351; Kiss1<tm1Rla>/Kiss1<tm1Rla> PMID:17595229
- Gdf9 (growth differentiation factor 9): Gdf9<tm1Zuk>/Gdf9<tm1Zuk> PMID:8849725
- Ggt1 (gamma-glutamyltransferase 1): Ggt1<tm1Zuk>/Ggt1<tm1Zuk> PMID:11089562
- Lep (leptin): Lep<ob>/Lep<ob> PMID:12000791
- Olfm1 (olfactomedin 1): Olfm1<tm1.1Lex>/Olfm1<tm1.1Lex> PMID:26107991
- Cyp27b1 (cytochrome P450, family 27, subfamily b, polypeptide 1): Cyp27b1<tm1Dgo>/Cyp27b1<tm1Dgo> PMID:11416220
- Cdk2 (cyclin dependent kinase 2): Cdk2<tm1Sgo>/Cdk2<tm1Sgo> PMID:12923533
- Ddr2 (discoidin domain receptor family, member 2): Ddr2<slie>/Ddr2<slie> PMID:18483174
- Lhb (luteinizing hormone beta): Lhb<tm1Kmr>/Lhb<tm1Kmr> PMID:15569941
- Ptgs2 (prostaglandin-endoperoxide synthase 2): Ptgs2<tm1Jed>/Ptgs2<tm1Jed> PMID:7477380
- Vgf (VGF nerve growth factor inducible): Vgf<tm1Srjs>/Vgf<tm1Srjs> PMID:10433265
- Camk4 (calcium/calmodulin-dependent protein kinase IV): Camk4<tm1Arm>/Camk4<tm1Arm> PMID:11108293
- Cacnb4 (calcium channel, voltage-dependent, beta 4 subunit): Cacnb4<lh>/Cacnb4<lh>
- Irs2 (insulin receptor substrate 2): Irs2<tm1Mfw>/Irs2<tm1Mfw> PMID:11014193
- Cacna2d2 (calcium channel, voltage-dependent, alpha 2/delta subunit 2): Cacna2d2<du-td>/Cacna2d2<du-td>
- Crtc1 (CREB regulated transcription coactivator 1): Crtc1<Gt(XK522)Byg>/Crtc1<Gt(XK522)Byg> PMID:18758446
- Nhlh2 (nescient helix loop helix 2): Nhlh2<tm1Irk>/Nhlh2<tm1Irk> PMID:9090387
- Esr1 (estrogen receptor 1 (alpha)): Esr1<tm1Ksk>/Esr1<tm1Ksk> PMID:8248223; Esr1<tm1Ksk>/Esr1<tm1Ksk> PMID:10342864; Esr1<tm1Geog>/Esr1<tm1Geog> PMID:18339713; 6 more

Phenotype: absent corpus luteum
absence of the yellow endocrine body formed in the ovary after follicle rupture
Identifier: MP:0001134
Synonyms: absent corpora lutea
Parent terms: is a abnormal corpus luteum morphology
